GO term: oxaloacetate metabolic process
Species: Arabidopsis thaliana
Database: Gene Ontology annotations
Description: The chemical reactions and pathways involving oxaloacetate, the anion of oxobutanedioic acid, an important intermediate in metabolism, especially as a component of the TCA cycle.
Identifier: GO:0006107
Synonyms: oxaloacetate metabolism
Parent terms: is a dicarboxylic acid metabolic process
Aspect: biological process
Evidence codes: IBA biological aspect of ancestor; IDA direct assay; IEA electronic annotation

Genes annotated directly (3):
- AT3G16700 (Fumarylacetoacetate (FAA) hydrolase family): involved in, IDA PMID:38287013; IEA
- AT4G15940 (Fumarylacetoacetate (FAA) hydrolase family): involved in, IDA PMID:38287013; IEA
- AT5G12040 (Nitrilase/cyanide hydratase and apolipoprotein N-acyltransferase family protein): involved in, IDA PMID:24461228; IBA

Genes annotated directly: involved in, IBA (8):
AT5G58330, c-NAD-MDH1, c-NAD-MDH2, c-NAD-MDH3, PPC1, PPC2, PPC3, PPC4
